perinuclear theca
Sus scrofa, Gene Ontology annotations

A condensed cytoplasmic structure that covers the nucleus of mammalian spermatozoa except for a narrow zone around the insertion of the tail. It shows two distinct regions, a subacrosomal layer and, continuing caudally beyond the acrosomic system, the postacrosomal sheath. The perinuclear theca has been considered a cytoskeletal scaffold responsible for maintaining the overall architecture of the mature sperm head; however, recent studies indicate that the bulk of its constituent proteins are not traditional cytoskeletal proteins but rather a variety of cytosolic proteins.

Identifier: GO:0033011
Parent terms: is a cytoskeleton; part of perinuclear region of cytoplasm
Child terms with annotated genes: cytoskeletal calyx (3)
Aspect: cellular component
Evidence codes: IEA electronic annotation; ISS sequence or structural similarity

Genes annotated directly (1):
- CAPZB (capping actin protein of muscle Z-line subunit beta): located in, IEA; ISS

Genes annotated directly: located in, IEA (11):
- H2BL1 (H2B.L histone variant 1)
- ACTL7A (actin like 7A)
- CAPZA3 (capping actin protein of muscle Z-line subunit alpha 3)
- GSTO2 (glutathione S-transferase omega 2)
- CYLC1 (cylicin 1)
- ACTRT2 (actin related protein T2)
- ACTL9 (actin like 9)
- LOC145303668 (peripheral myelin protein 2-like)
- FNDC8 (fibronectin type III domain containing 8)
- CYLC2 (cylicin 2)
- CCIN (calicin)
